EPB41L4B
Homo sapiens, miEAA, NPInter mature

microRNAs (43):
- hsa-miR-1200
- hsa-miR-1285-3p
- hsa-miR-140-3p
- hsa-miR-141-3p
- hsa-miR-145-3p
- hsa-miR-205-3p
- hsa-miR-2115-3p
- hsa-miR-223-3p
- hsa-miR-25-3p
- hsa-miR-29a-3p
- hsa-miR-29b-2-5p
- hsa-miR-29c-3p
- hsa-miR-3125
- hsa-miR-32-3p
- hsa-miR-363-3p
- hsa-miR-367-3p
- hsa-miR-378a-3p
- hsa-miR-421
- hsa-miR-4302
- hsa-miR-4303
- hsa-miR-4324
- hsa-miR-490-3p
- hsa-miR-505-3p
- hsa-miR-515-3p
- hsa-miR-544b
- hsa-miR-545-3p
- hsa-miR-548c-3p
- hsa-miR-548d-3p
- hsa-miR-549a-3p
- hsa-miR-551b-3p
- hsa-miR-579-3p
- hsa-miR-580-3p
- hsa-miR-589-3p
- hsa-miR-590-3p
- hsa-miR-603
- hsa-miR-607
- hsa-miR-631
- hsa-miR-665
- hsa-miR-675-3p
- hsa-miR-769-3p
- hsa-miR-876-3p
- hsa-miR-92a-1-5p
- hsa-miR-92b-3p
